# Partington syndrome

Organism: Rattus norvegicus
Source: Alliance of Genome Resources disease annotations
Evidence codes: IEA electronic annotation

A syndrome characterized by intellectual disability, focal dystonia of the hands and dysarthria.

Associated genes (1):
- Arx (aristaless related homeobox): implicated via orthology, IEA based on ARX (Hsa)

Identifier: DOID:14744
Synonyms: mental retardation-dystonic movements-ataxia-seizures syndrome; MRX36; MRXS1; Partington X-linked mental retardation syndrome; PRTS; Russell-Silver-Like Syndrome with Skin Pigmentation
Parent terms: is a syndromic X-linked intellectual disability; is a X-linked recessive disease; is a pigmentation disease; is a visual epilepsy; is a Ataxia
